ZNF746 (zinc finger protein 746)
Homo sapiens, ChEA3 tissue library, colon

Content: genes co-expressed with the factor in samples of this tissue

Co-expressed genes (300):
XPO6, DHX34, PANX2, IMPDH1, INPP4A, TEKTIP1, ZDHHC18, AP5B1, SNN, PPM1M, RASGRP4, ZNF319, XKR8, ZNF516, BICD2, ZNF467, SLC25A37, MEGF9, NOTCH2, RASA3, OPRL1, LTB4R, NIN, STK10, NT5M,
AGER, KLHL2, AMPD2, CNN2, DGKZ, ANKRD13D, NECAB2, GRK6, SAP25, RP4-669L17.8, GLT1D1, RIN3, CSNK1G2, ZBTB34, ABTB1, DENND4B, MAP3K3, RNF166, COTL1, PACS1, SH2B2, MYO1F, PLPPR2, SLC19A1, FMNL1,
SLC12A9, ALOX12, UBN1, TMEM121B, WRAP73, ADAM8, NOD2, SNX18, AGAP2, DHRS13, LILRA1, TATDN2, IRF5, FGR, LLNLF-173C4.1, OSCAR, MNDA, CMTM2, RP11-34P13.15, KIAA0930, TEX22, NFAM1, SUN2, ZNF316, SOFU1,
ITGAX, PIK3CD, LILRA2, MTMR1, LLNLF-173C4.2, ARRB2, TMEM71, LTB4R2, NCF1B, RGS19, PLEKHO2, NME8, ITGAM, FAM157A, ABCA7, S1PR4, CLEC12A, CDC42SE1, FGD3, SNX10, C11orf21, SIGLEC5, PIP4K2A, PGS1, PRAM1,
NRGN, NCF2, ATG16L2, RP11-206L10.2, PLCB2, CSF3R, DEF8, SLC46A2, ARHGAP45, LILRA6, PHOSPHO1, RAF1, HRH2, LSM10, PIK3R5, FUT7, AOC2, CD300LB, LRFN1, MAP4K2, PADI4, FRAT1, LRRK2, QSOX2, ST20,
CXCR1, TCF7, PREX1, MOB3A, IQSEC1, TNFRSF10C, GNMT, DUSP7, PKN1, SIPA1, FAM78A, RASGRP1, RGS18, ARHGEF1, CXCR2, AGO4, BRPF1, CA15P1, TUBB1, LILRB3, GPR27, FCHO1, LPAR2, MAML1, ESYT1,
TRIM35, SELL, FYN, RP11-321E2.5, PCP2, FPR1, CLEC12B, LILRB2, ATXN7L2, ABHD16B, TLR8, PYGO2, TBKBP1, RIPOR2, VSIR, PLEKHM2, RP11-229P13.27, ICAM3, TSPAN32, OR52K3P, TNRC6C, P2RY13, VNN2, ADGRG3, RELT,
CLCN7, PBX2, SLC2A6, CX3CR1, ADO, KLHL22, GPSM3, C5AR1, SMARCD3, MYO9B, SEMA4D, CDKN2D, DPEP2, FOLR3, ZNF740, TLR5, CORO1A, MBOAT7, RNF31, NFE2, SSH2, GMEB2, RASGRP2, LDB1, RASSF2,
TREML2, APBB1IP, SLC15A4, MTPN, RNF220, PIP4K2B, NUP210, SUMO1P1, SIGLEC9, DENND5A, CDAN1, ALPL, JAML, ADGRE3, TLR2, LY6G6F, ZNF890P, S1PR5, SIRPB1, ZYX, RP4-576H24.2, NCF1C, TMEM43, CFP, SLC11A1,
ZNF815P, CBL, CPPED1, RFLNB, HSD17B1P1, MMP25, PPP1R9B, AGO1, TBL1X, LYN, DEF6, LPCAT1, ADAR, HCK, CREB5, MRTFA, KCNAB2, MYBPH, PPP1R18, OLIG1, TLR6, RARA, PILRA, PATZ1, PSTPIP1,
CMTR1, VAV1, NLRC4, FCGR3A, LINGO3, KLRF1, TREML1, ARL4C, S100A9, DENND3, TBC1D10C, HK3, SIGLEC14, MMP17, RP11-291L22.9, LRRC25, LRRC4, QTGAL, STX16-NPEPL1, UBTF, PTCRA, ZNF276, HAL, ORAI1, DDX11L10,
RP11-1094M14.8, RGL2, AKNA, PPP6R1, STIMATE, PRMT2IP, CKLF-CMTM1, RNF149, STAT5B, DNAJC25-GNG10, LYSMD2, DRC2, CDH23, CYFIP2, CARS2, TGFB1, NATD1, FCN1, PSTPIP2, NAMPTP1, MSL1, LCP1, WAS, NLRP1, DOCK11
